g2
Homo sapiens, Enrichr library Jensen TISSUES

Set type: genes or proteins expressed in a tissue or cell type
Resource: http://tissues.jensenlab.org/

Genes (22):
- TP53 (tumor protein p53)
- CDK1 (cyclin dependent kinase 1)
- PKMYT1 (protein kinase, membrane associated tyrosine/threonine 1)
- FANCD2 (FA complementation group D2)
- HSA-MIR-106A-3P
- ATM (ATM serine/threonine kinase)
- FAM32A (family with sequence similarity 32 member A)
- H2AX (H2A.X variant histone)
- CUL4A (cullin 4A)
- CHEK1 (checkpoint kinase 1)
- DDB1 (damage specific DNA binding protein 1)
- DCAF1 (DDB1 and CUL4 associated factor 1)
- CCNB1 (cyclin B1)
- AGAP1 (ArfGAP with GTPase domain, ankyrin repeat and PH domain 1)
- CDKN1A (cyclin dependent kinase inhibitor 1A)
- WEE1 (WEE1 G2 checkpoint kinase)
- CDC25C (cell division cycle 25C)
- ZC3H11A (zinc finger CCCH-type containing 11A)
- CHEK2 (checkpoint kinase 2)
- RAD51 (RAD51 recombinase)
- TP53BP1 (tumor protein p53 binding protein 1)
- HSA-MIR-642A-5P
